CORUM Protein Complexes
Organism: Homo sapiens
Source: Harmonizome
Proteins participating in complexes by manual literature curation

SNX complex (SNX1,1a,2,4, PDGF receptor): PDGFRA, SNX1, SNX2, SNX4
MeCP2-SIN3A-HDAC complex: HDAC1, HDAC2, MECP2, SIN3A
Ubiquitin E3 ligase (FBXO31, SKP1A, CUL1, RBX1): CUL1, FBXO31, RBX1, SKP1
Ubiquitin E3 ligase (FBXO18, SKP1A, CUL1, RBX1): CUL1, FBH1, RBX1, SKP1
Ubiquitin E3 ligase (Fbxl20, Skp1, Cul1): CUL1, FBXL20, SKP1
Ubiquitin E3 ligase (Skp1A, Skp2, Cul1, Rbx1): CUL1, RBX1, SKP1, SKP2
Ubiquitin E3 ligase (NFKBIA, FBXW11, BTRC, CUL1, SKP1A): BTRC, CUL1, FBXW11, NFKBIA, SKP1
Ubiquitin E3 ligase (CDC34, NEDD8, BTRC, CUL1, SKP1A, RBX1): BTRC, CUL1, NEDD8, RBX1, SKP1
Ubiquitin E3 ligase (NFKBIA, FBXW11, CUL1, SKP1A): CUL1, FBXW11, NFKBIA, SKP1
Ubiquitin E3 ligase (GLMN, FBXW8, SKP1A, RBX1): FBXW8, GLMN, RBX1, SKP1
Ubiquitin E3 ligase (NIPA, SKP1A, CUL1, RBX1): CUL1, RBX1, SKP1, ZC3HC1
Ubiquitin E3 ligase (FBXW11, SKP1A, CUL1, RBX1): CUL1, FBXW11, RBX1, SKP1
Ubiquitin E3 ligase (Fbxo32, Skp1a, Cul1, Rbx1): CUL1, FBXO32, SKP1
Ubiquitin E3 ligase (NFKBIA, BTRC, CUL1, SKP1A): BTRC, CUL1, NFKBIA, SKP1
Ubiquitin E3 ligase (SKP1A, FBXW2, CUL1): CUL1, FBXW2, SKP1
Ubiquitin E3 ligase (CRY1, SKP1A, CUL1, FBXL3): CRY1, CUL1, FBXL3, SKP1
Ubiquitin E3 ligase (Fbxo15, Cul1, Skp1a): CUL1, FBXO15, SKP1
Ubiquitin E3 ligase (FBXW7, CUL1, SKP1A, RBX1): CUL1, FBXW7, RBX1, SKP1
Ubiquitin E3 ligase (SKP1A, FBXW8, CUL7, RBX1): CUL7, FBXW8, RBX1, SKP1
Ubiquitin E3 ligase (Fbxo2, Skp1a, Cul1, Rbx1): CUL1, FBXO2, SKP1
Ubiquitin E3 ligase (CUL1, RBX1, SKP1A): CUL1, RBX1, SKP1
STAT3 homodimer copmplex: STAT3
PPP4C-PPP4R2-Gemin3-Gemin4 complex: DDX20, GEMIN4, PPP4C, PPP4R2
Brg1-based SWI/SNF chromatin remodeling complex: ACTL6A, SMARCB1, SMARCC1, SMARCC2
SNAPc (small nuclear RNA-activating protein) complex: SNAPC1, SNAPC2, SNAPC3, SNAPC4, SNAPC5
Ets2-Ini1-Smarce1-Smarca4 complex: ETS2, SMARCA4, SMARCB1, SMARCE1
Sarcoglycan-sarcospan-dystroglycan complex: DAG1, SGCA, SGCB, SGCD, SGCG, SSPN
RNA polymerase II complex (RPB1, RAP74, CDK8, CYCC, SRB7, BAF190, BAF47), chromatin structure modifying: CCNC, CDK8, GTF2F1, MED21, POLR2A, SMARCB1
DHX9-ADAR-vigilin-DNA-PK-Ku antigen complex: ADAR, DHX9, HDLBP, PRKDC, XRCC5, XRCC6
5S-DNA-TFIIIA-TFIIIC2 subcomplex: GTF3A, GTF3C1, GTF3C2, GTF3C3, GTF3C4, GTF3C5
